# actin modification

Organism: Homo sapiens
Source: Gene Ontology annotations
Aspect: biological process
Evidence codes: IDA direct assay; NAS non-traceable author statement

Covalent modification of an actin molecule.

Genes annotated directly (2):
- NAA80 (N-alpha-acetyltransferase 80, NatH catalytic subunit): involved in, IDA PMID:29581253; IDA PMID:29581307; IDA PMID:30028079
- TRIOBP (TRIO and F-actin binding protein): involved in, NAS PMID:11148140

Identifier: GO:0030047
Parent terms: is a actin cytoskeleton organization; is a protein modification process
